jejunal
Homo sapiens, Harmonizome dataset GeneRIF Biological Term Annotations

Set type: biological term
Association: gene-biological term associations from literature-supported statements describing functions of genes
Measurement: association by literature curation

Genes (10):
RAG1, BID, PCSK9, UGT1A10, GCG, UGT1A9, APC, PTCRA, CYP3A4, ABCB1
